# metanephric thick ascending limb development

Organism: Mus musculus
Source: Gene Ontology annotations
Aspect: biological process
Evidence codes: IEP expression pattern; IMP mutant phenotype

The process whose specific outcome is the progression of the metanephric thick ascending limb over time, from its formation to the mature structure. The metanephric thick ascending limb is the last part of the metanephric loop of Henle. Its thick, mitochondria-rich epithelium characterizes the outer medulla, and is responsible for very avid active salt transport. At the macula densa, the thick ascending limb connects to the distal convoluted tubule.

Genes annotated directly (2):
- Pou3f3 (POU domain, class 3, transcription factor 3): involved in, IMP PMID:12925600
- Umod (uromodulin): involved in, IEP PMID:18618131

Identifier: GO:0072233
Synonyms: metanephric TAL development
Parent terms: is a thick ascending limb development; is a metanephric nephron tubule development; part of metanephric distal tubule development
